Simvastatin Action Pathway
Mus musculus, PathWhiz, Enrichment Map gene sets

Identifier: PW000127
Note: members projected from human orthologs

Genes (21):
- Acat2 (acetyl-Coenzyme A acetyltransferase 2)
- Cyp51 (cytochrome P450, family 51)
- Dhcr24 (24-dehydrocholesterol reductase)
- Ebp (EBP cholestenol delta-isomerase)
- Fdft1 (farnesyl diphosphate farnesyl transferase 1)
- Fdps (farnesyl diphosphate synthetase)
- Ggps1 (geranylgeranyl diphosphate synthase 1)
- Hmgcr (3-hydroxy-3-methylglutaryl-Coenzyme A reductase)
- Hsd17b7 (hydroxysteroid (17-beta) dehydrogenase 7)
- Idi1 (isopentenyl-diphosphate delta isomerase)
- Lipa (lipase A, lysosomal acid type)
- Lss (lanosterol synthase)
- Msmo1 (methylsterol monoxygenase 1)
- Mvd (mevalonate (diphospho) decarboxylase)
- Mvk (mevalonate kinase)
- Nsdhl (NAD(P) dependent steroid dehydrogenase-like)
- Pmvk (phosphomevalonate kinase)
- Sc5d (sterol-C5-desaturase)
- Soat1 (sterol O-acyltransferase 1)
- Sqle (squalene epoxidase)
- Tm7sf2 (transmembrane 7 superfamily member 2)
